Hepatic infection
Homo sapiens, Enrichr library DisGeNET

Set type: genes associated with a disease
Resource: https://www.disgenet.org

Genes (12):
PSAP, MIR122, ALB, EPHA2, ELK4, SCLT1, DEFB4B, CDSN, PTPRH, DEFB4A, VTN, SERPINB3
